# PMC10243915-uxad037 Suppl Supplementary Table S1B-Table s3b.pdf-110-PROP1 PROP1

Organism: Homo sapiens
Source: Enrichr library Rummagene transcription factors
Set type: gene sets mined from supplementary tables of open-access papers
Resource: https://rummagene.com/

Genes (37):
- TOMM34 (translocase of outer mitochondrial membrane 34)
- NAP1L3 (nucleosome assembly protein 1 like 3)
- NUPR1 (nuclear protein 1, transcriptional regulator)
- ADGRE5 (adhesion G protein-coupled receptor E5)
- RNLS (renalase, FAD dependent amine oxidase)
- NOMO2 (NODAL modulator 2)
- CNPY3 (canopy FGF signaling regulator 3)
- CFAP73 (cilia and flagella associated protein 73)
- LRRC61 (leucine rich repeat containing 61)
- ZNF324 (zinc finger protein 324)
- RNF151 (ring finger protein 151)
- ARL16 (ARF like GTPase 16)
- MTERF2 (mitochondrial transcription termination factor 2)
- RRAS (RAS related)
- NOMO1 (NODAL modulator 1)
- TWSG1 (twisted gastrulation BMP signaling modulator 1)
- PRSS33 (serine protease 33)
- CBR3 (carbonyl reductase 3)
- TEX22 (testis expressed 22)
- ZFAND5 (zinc finger AN1-type containing 5)
- ZNF324B (zinc finger protein 324B)
- TPRG1 (tumor protein p63 regulated 1)
- ZNF45 (zinc finger protein 45)
- ADGRE2 (adhesion G protein-coupled receptor E2)
- SPIN4 (spindlin family member 4)
- POFUT2 (protein O-fucosyltransferase 2)
- ABHD5 (abhydrolase domain containing 5, lysophosphatidic acid acyltransferase)
- CCND2 (cyclin D2)
- REEP2 (receptor accessory protein 2)
- SLC9A6 (solute carrier family 9 member A6)
- RNF146 (ring finger protein 146)
- NOMO3 (NODAL modulator 3)
- RANBP9 (RAN binding protein 9)
- DDB1 (damage specific DNA binding protein 1)
- FARSB (phenylalanyl-tRNA synthetase subunit beta)
- SIN3B (SIN3 transcription regulator family member B)
- AASDHPPT (aminoadipate-semialdehyde dehydrogenase-phosphopantetheinyl transferase)

Study: PMC10243915
